Relations of Homo sapiens TICRR in curated interaction databases, through Pathway Commons

TICRR interacts with APP (BioGRID) [PMID 21832049]; CCNA2 (IntAct/BioGRID) [PMID 26186194, 28514442, 33961781]; CDK8 (BioGRID) [PMID 30695077]; CUL3 (BioGRID) [PMID 35563538]; DONSON (BioGRID) [PMID 28191891]; EGLN3 (IntAct/BioGRID) [PMID 26972000]; ESR2 (BioGRID) [PMID 29509190]; FBXO38 (BioGRID) [PMID 30804394]; H2BC14 (IntAct/BioGRID) [PMID 30021884]; H2BC21 (BioGRID) [PMID 35271311]; H4C1 (BioGRID) [PMID 30804502]; H4C11 (BioGRID) [PMID 30804502]; H4C12 (BioGRID) [PMID 30804502]; H4C13 (BioGRID) [PMID 30804502]; H4C14 (BioGRID) [PMID 30804502]; H4C15 (BioGRID) [PMID 30804502]; H4C16 (BioGRID) [PMID 30804502]; H4C2 (BioGRID) [PMID 30804502]; H4C3 (BioGRID) [PMID 30804502]; H4C4 (BioGRID) [PMID 30804502]; H4C5 (BioGRID) [PMID 30804502]; H4C6 (BioGRID) [PMID 30804502]; H4C8 (BioGRID) [PMID 30804502]; H4C9 (BioGRID) [PMID 30804502]; MIF (BioGRID) [PMID 35271311].
TICRR interacts with MKI67 (IntAct/BioGRID) [PMID 26949251]; MTBP (BioGRID) [PMID 23704573, 30695077]; RNF123 (BioGRID) [PMID 29676528]; TOPBP1 (BioGRID) [PMID 21700459, 23696651, 23704573, 28439015, 30295604, 30695077]; VIRMA (BioGRID) [PMID 29507755]; YWHAB (BioGRID) [PMID 35271311]; YWHAE (BioGRID) [PMID 35271311]; YWHAG (BioGRID) [PMID 35271311]; YWHAH (BioGRID) [PMID 35271311]; YWHAQ (BioGRID) [PMID 35271311]; YWHAZ (BioGRID) [PMID 35271311].